microRNA set: Rgs7bp
Species: Mus musculus
Database: miEAA, miRTarBase mature

microRNAs (8):
- mmu-miR-132-3p
- mmu-miR-136-5p
- mmu-miR-181a-5p
- mmu-miR-212-3p
- mmu-miR-301b-3p
- mmu-miR-692
- mmu-miR-712-5p
- mmu-miR-9-5p
